# Stem cell, Nerve, Glioma

Organism: Homo sapiens
Source: CellMarker 2.0
Tissue: Nerve
Condition: Glioma

Marker genes (4):
- ALDHIA1: experiment (PMID 30258108)
- NANOG (Nanog homeobox): experiment (PMID 30258108)
- POU5F1 (POU class 5 homeobox 1): reported as OCT4; experiment (PMID 30258108)
- PROM1 (prominin 1): reported as CD133; experiment (PMID 30258108)

Cell Ontology: CL:0000034
Papers: CD163, a novel therapeutic target, regulates the proliferation and stemness of glioma cells via casein kinase 6. Oncogene 2019 (PMID 30258108)
